Organism: Homo sapiens
Source: Harmonizome dataset GeneSigDB Published Gene Signatures
Set type: PubMedID
Association: gene-PubMedID associations by PubMedID of publication reporting gene signature
Measurement: association by data aggregation

Genes (22):
- ADA (adenosine deaminase)
- ALDH1A2 (aldehyde dehydrogenase 1 family member A2)
- C12orf57 (chromosome 12 open reading frame 57)
- CD3D (CD3 delta subunit of T-cell receptor complex)
- CD99 (CD99 molecule (Xg blood group))
- CTSH (cathepsin H)
- EVL (Enah/Vasp-like)
- GNAS (GNAS complex locus)
- IL2RG (interleukin 2 receptor subunit gamma)
- IL32 (interleukin 32)
- MSN (moesin)
- POLR2I (RNA polymerase II subunit I)
- PSAP (prosaposin)
- RPL13A (ribosomal protein L13a)
- RPL38 (ribosomal protein L38)
- RPS21 (ribosomal protein S21)
- RPS25 (ribosomal protein S25)
- SEPTIN6 (septin 6)
- SLC25A6 (solute carrier family 25 member 6)
- TMSB4X (thymosin beta 4 X-linked)
- TUBB (tubulin beta class I)
- UBA1 (ubiquitin like modifier activating enzyme 1)

Gene list: 15632314-Table1a
Study: PMID:15632314
Link: http://genesigdb.org/genesigdb/signaturedetail.jsp?signatureId=15632314-Table1a
